# PMC2896697-425939.f1.xls-UP-hsa-miR-1972

Organism: Homo sapiens
Source: Enrichr library Rummagene signatures
Set type: gene sets mined from supplementary tables of open-access papers
Resource: https://rummagene.com/

Labelled up (126):
- ACSF3 (acyl-CoA synthetase family member 3)
- ADAMTS14 (ADAM metallopeptidase with thrombospondin type 1 motif 14)
- ADCY1 (adenylate cyclase 1)
- ADCYAP1R1 (ADCYAP receptor type I)
- ADGRL1 (adhesion G protein-coupled receptor L1)
- AK1 (adenylate kinase 1)
- AKT2 (AKT serine/threonine kinase 2)
- ALDH5A1 (aldehyde dehydrogenase 5 family member A1)
- ALPK3 (alpha kinase 3)
- ALX4 (ALX homeobox 4)
- AMER1 (APC membrane recruitment protein 1)
- ARHGAP26 (Rho GTPase activating protein 26)
- ARMC5 (armadillo repeat containing 5)
- ASB1 (ankyrin repeat and SOCS box containing 1)
- BMF (Bcl2 modifying factor)
- BMP8A (bone morphogenetic protein 8a)
- BMP8B (bone morphogenetic protein 8b)
- BUB1B-PAK6 (BUB1B-PAK6 readthrough)
- CAMKK2 (calcium/calmodulin dependent protein kinase kinase 2)
- CASP9 (caspase 9)
- CBFA2T3 (CBFA2/RUNX1 partner transcriptional co-repressor 3)
- CD99L2 (CD99 molecule like 2)
- CDC25B (cell division cycle 25B)
- CFAP47 (cilia and flagella associated protein 47)
- CHRNB2 (cholinergic receptor nicotinic beta 2 subunit)
- CHTF8 (chromosome transmission fidelity factor 8)
- CLDN9 (claudin 9)
- CMTM4 (CKLF like MARVEL transmembrane domain containing 4)
- CPNE5 (copine 5)
- DAGLA (diacylglycerol lipase alpha)
- DEF8 (differentially expressed in FDCP 8 homolog)
- DERPC (DERPC proline and glycine rich nuclear protein)
- DGCR2 (DiGeorge syndrome critical region gene 2)
- DGKD (diacylglycerol kinase delta)
- DPF3 (double PHD fingers 3)
- EIF5A (eukaryotic translation initiation factor 5A)
- EIF5AL1 (eukaryotic translation initiation factor 5A like 1)
- EPB41L1 (erythrocyte membrane protein band 4.1 like 1)
- FAM120C (family with sequence similarity 120 member C)
- FOXK1 (forkhead box K1)
- GNB1L (G protein subunit beta 1 like)
- IDH1 (isocitrate dehydrogenase (NADP(+)) 1)
- IGF2 (insulin like growth factor 2)
- IL16 (interleukin 16)
- ILF3 (interleukin enhancer binding factor 3)
- INS (insulin)
- ITGB1BP1 (integrin subunit beta 1 binding protein 1)
- KCNS1 (potassium voltage-gated channel modifier subfamily S member 1)
- KCTD11 (potassium channel tetramerization domain containing 11)
- KCTD17 (potassium channel tetramerization domain containing 17)
- KIAA1671 (KIAA1671)
- KLHDC7A (kelch domain containing 7A)
- KPNA6 (karyopherin subunit alpha 6)
- LHFPL4 (LHFPL tetraspan subfamily member 4)
- LPCAT1 (lysophosphatidylcholine acyltransferase 1)
- LSMEM2 (leucine rich single-pass membrane protein 2)
- MAFG (MAF bZIP transcription factor G)
- MAML1 (mastermind like transcriptional coactivator 1)
- MAPT (microtubule associated protein tau)
- MAT1A (methionine adenosyltransferase 1A)
- MDGA1 (MAM domain containing glycosylphosphatidylinositol anchor 1)
- MDN1 (midasin AAA ATPase 1)
- MECP2 (methyl-CpG binding protein 2)
- MGAM (maltase-glucoamylase)
- MRPL49 (mitochondrial ribosomal protein L49)
- MTF1 (metal regulatory transcription factor 1)
- MTHFR (methylenetetrahydrofolate reductase)
- NACC1 (nucleus accumbens associated 1)
- NMT1 (N-myristoyltransferase 1)
- ONECUT2 (one cut homeobox 2)
- PACSIN1 (protein kinase C and casein kinase substrate in neurons 1)
- PAK6 (p21 (RAC1) activated kinase 6)
- PCSK9 (proprotein convertase subtilisin/kexin type 9)
- PDAP1 (PDGFA associated protein 1)
- PDXK (pyridoxal kinase)
- PHETA1 (PH domain containing endocytic trafficking adaptor 1)
- PITPNM2 (phosphatidylinositol transfer protein membrane associated 2)
- PKD1 (polycystin 1, transient receptor potential channel interacting)
- PLA2G2F (phospholipase A2 group IIF)
- PLEKHA6 (pleckstrin homology domain containing A6)
- PLK3 (polo like kinase 3)
- PLXNA1 (plexin A1)
- POGK (pogo transposable element derived with KRAB domain)
- POLDIP2 (DNA polymerase delta interacting protein 2)
- POM121 (POM121 transmembrane nucleoporin)
- POM121B (POM121 transmembrane nucleoporin B (pseudogene))
- POM121C (POM121 transmembrane nucleoporin C)
- POU2F2 (POU class 2 homeobox 2)
- PROK1 (prokineticin 1)
- RBM33 (RNA binding motif protein 33)
- REM1 (RRAD and GEM like GTPase 1)
- RGMA (repulsive guidance molecule BMP co-receptor a)
- RGS12 (regulator of G protein signaling 12)
- RHBDF1 (rhomboid 5 homolog 1)
- RIMS3 (regulating synaptic membrane exocytosis 3)
- RSPO4 (R-spondin 4)
- RXRA (retinoid X receptor alpha)
- SAMD10 (sterile alpha motif domain containing 10)
- SCAMP5 (secretory carrier membrane protein 5)
- SCN4A (sodium voltage-gated channel alpha subunit 4)
- SEC14L5 (SEC14 like lipid binding 5)
- SFXN5 (sideroflexin 5)
- SH3PXD2B (SH3 and PX domains 2B)
- SHE (Src homology 2 domain containing E)
- SLC23A2 (solute carrier family 23 member 2)
- SLC25A22 (solute carrier family 25 member 22)
- SLC25A25 (solute carrier family 25 member 25)
- SLC9A2 (solute carrier family 9 member A2)
- SLC9A8 (solute carrier family 9 member A8)
- SMPD3 (sphingomyelin phosphodiesterase 3)
- SORCS1 (sortilin related VPS10 domain containing receptor 1)
- SPECC1 (sperm antigen with calponin homology and coiled-coil domains 1)
- SRCAP (Snf2 related CREBBP activator protein)
- SYNGR1 (synaptogyrin 1)
- TAB1 (TGF-beta activated kinase 1 (MAP3K7) binding protein 1)
- TCL1B (TCL1 family AKT coactivator B)
- TEF (TEF transcription factor, PAR bZIP family member)
- TENM4 (teneurin transmembrane protein 4)
- THSD4 (thrombospondin type 1 domain containing 4)
- TMEM229B (transmembrane protein 229B)
- TMEM63A (transmembrane protein 63A)
- TP53I11 (tumor protein p53 inducible protein 11)
- VASH1 (vasohibin 1)
- WDR97 (WD repeat domain 97)
- ZDHHC8 (zDHHC palmitoyltransferase 8)
- ZNF282 (zinc finger protein 282)

Study: PMC2896697
